Organism: Schizosaccharomyces pombe
Source: PomBase single-locus phenotype annotations

Genes whose perturbation gives this phenotype (2):
- alp5 (chromatin-remodeling complex subunit Arp4): alp5-1134 (amino_acid_mutation, Not assayed or wild type, microscopy) PMID:15483052
- set1 (histone H3-K4 methyltransferase Set1): set1delta (deletion, Western blot assay) PMID:12193658

Phenotype: decreased histone H4-K5 acetylation during vegetative growth
A cellular process phenotype observed in the vegetative growth phase of the life cycle in which acetylation of lysine at position 5 of histone H4 occurs to a lower extent than normal.
Identifier: FYPO:0005012
Synonyms: decreased histone H4K5 acetylation during vegetative growth; reduced histone H4-K5 acetylation during vegetative growth
Parent terms: is a decreased histone acetylation during vegetative growth; is a decreased histone H4 acetylation during vegetative growth
